oligopeptide transmembrane transport
Homo sapiens, Gene Ontology annotations

The process in which an oligopeptide is transported across a membrane. Oligopeptides are molecules that contain a small number (2 to 20) of amino-acid residues connected by peptide linkages.

Identifier: GO:0035672
Synonyms: oligopeptide membrane transport
Parent terms: is a oligopeptide transport; is a transmembrane transport
Child terms with annotated genes: dipeptide transmembrane transport (5); tripeptide transmembrane transport (9); oligopeptide import across plasma membrane (4)
Aspect: biological process
Evidence codes: IEA electronic annotation; TAS traceable author statement

Genes annotated directly (1):
- ABCB9 (ATP binding cassette subfamily B member 9): involved in, IEA

Genes annotated directly: involved in, TAS (4):
- CTNS (cystinosin, lysosomal cystine transporter)
- SLC15A1 (solute carrier family 15 member 1)
- SLC15A3 (solute carrier family 15 member 3)
- SLC15A4 (solute carrier family 15 member 4)

Further genes annotated to more specific terms (9):
ABCC1, ABCC4, ABCC5, GJA1, MFSD1, SLC13A3, SLC15A2, SLC25A39, SLC25A40
